# failure of palatal shelf elevation

Organism: Mus musculus
Source: Mouse Genome Informatics, Mammalian Phenotype annotations of single-gene genotypes

the palatal shelves fail to move from a vertical position in the orofacial cavity to a horizontal apposition above the developing tongue

Genes whose perturbation gives this phenotype (34):
- Arhgap29 (Rho GTPase activating protein 29): Arhgap29<tm1Murr>/Arhgap29<+> PMID:28817352
- Br (brachyrrhine): Br/Br PMID:9482226
- Ccn2 (cellular communication network factor 2): Ccn2<tm1Kml>/Ccn2<tm1Kml> PMID:12736220
- Dhrs3 (dehydrogenase/reductase 3): Dhrs3<tm1Lex>/Dhrs3<tm1Lex> PMID:24005908
- Ednrb (endothelin receptor type B): Ednrb<s-36Pub>/Ednrb<s-36Pub> PMID:17693063
- Fgf18 (fibroblast growth factor 18): Fgf18<tm1Dor>/Fgf18<tm1Dor> PMID:11937493
- Fgfr1 (fibroblast growth factor receptor 1): Fgfr1<tm2Jrt>/Fgfr1<tm2Jrt> PMID:12514106
- Flna (filamin, alpha): Flna<Dilp2>/Y PMID:16825286
- Foxf2 (forkhead box F2): Foxf2<tm1Miu>/Foxf2<tm1Miu> PMID:12812790
- Gad1 (glutamate decarboxylase 1): Gad1<tm1.1Bgc>/Gad1<tm1.1Bgc> PMID:20333300
- Golgb1 (golgin B1): Golgb1<em33Lanyu>/Golgb1<m1Lanyu> PMID:27226319; Golgb1<m1Lanyu>/Golgb1<m1Lanyu> PMID:27226319; Golgb1<em8Lanyu>/Golgb1<em8Lanyu> PMID:27226319; 2 more
- Gsk3b (glycogen synthase kinase 3 beta): Gsk3b<tm1.2Ypc>/Gsk3b<tm1.2Ypc> PMID:20981831
- Hoxa2 (homeobox A2): Hoxa2<tm1Grid>/Hoxa2<tm1Grid> PMID:19653318
- Irf6 (interferon regulatory factor 6): Irf6<clft1>/Irf6<clft1> PMID:20196077; Irf6<Gt(OST398253)Lex>/Irf6<Gt(OST398253)Lex> PMID:20196077; Irf6<tm1Mjd>/Irf6<tm1Mjd> PMID:20196077
- Jag2 (jagged 2): Jag2<tm1Grid>/Jag2<tm1Grid> PMID:9531541
- Loxl3 (lysyl oxidase-like 3): Loxl3<tm1.1Jgao>/Loxl3<tm1.1Jgao> PMID:26307084
- Memo1 (mediator of cell motility 1): Memo1<m1Will>/Memo1<m1Will> PMID:26746790
- Mnt (max binding protein): Mnt<tm1.1Awb>/Mnt<tm1.1Awb> PMID:15028671
- Myh10 (myosin, heavy polypeptide 10, non-muscle): Myh10<tm3.1Rsad>/Myh10<tm3.1Rsad> PMID:24825879
- Pdgfc (platelet-derived growth factor, C polypeptide): Pdgfc<tm1Nagy>/Pdgfc<tm1Nagy> PMID:15361870
- Pitx1 (paired-like homeodomain transcription factor 1): Pitx1<tm1Jdr>/Pitx1<tm1Jdr> PMID:10101115
- Prickle1 (prickle planar cell polarity protein 1): Prickle1<m2Ingm>/Prickle1<m2Ingm> PMID:24689077
- Rfng (RFNG O-fucosylpeptide 3-beta-N-acetylglucosaminyltransferase): Rfng<tm2Tfv>/Rfng<tm2Tfv> PMID:10391239
- Ripk4 (receptor-interacting serine-threonine kinase 4): Ripk4<tm1Pmh>/Ripk4<tm1Pmh> PMID:25430793
- Ror2 (receptor tyrosine kinase-like orphan receptor 2): Ror2<tm1Ymi>/Ror2<tm1Ymi> PMID:14745966
- sho (shorthead): sho/sho PMID:13893329
- Slc32a1 (solute carrier family 32 (GABA vesicular transporter), member 1): Slc32a1<tm1.1Bgc>/Slc32a1<tm1.1Bgc> PMID:20333300
- Sox2 (SRY (sex determining region Y)-box 2): Sox2<tm1Lpev>/Sox2<tm4Lpev> PMID:23638914
- Sox5 (SRY (sex determining region Y)-box 5): Sox5<tm1Vlf>/Sox5<tm1Vlf> PMID:11702786
- Tbx10 (T-box 10): Tbx10<Dc>/Tbx10<Dc> PMID:15118109
- Tcof1 (treacle ribosome biogenesis factor 1): Tcof1<tm1Mjd>/Tcof1<+> PMID:10888597
- Tgfb2 (transforming growth factor, beta 2): Tgfb2<tm1Doe>/Tgfb2<tm1Doe> PMID:9217007
- Tgfbr3 (transforming growth factor, beta receptor III): Tgfbr3<tm1.1Jba>/Tgfbr3<tm1.1Jba> PMID:25382630
- Zfhx4 (zinc finger homeodomain 4): Zfhx4<tm1.1Rnis>/Zfhx4<tm1.1Rnis> PMID:34732852

Identifier: MP:0009886
Parent terms: is a abnormal palatal shelf elevation
